Organism: Mus musculus
Source: Alliance of Genome Resources disease annotations
Evidence codes: IEA electronic annotation; TAS traceable author statement

Associated genes (7):
- D1Pas1 (DNA segment, Chr 1, Pasteur Institute 1): implicated via orthology, IEA based on bel (Dme)
- Ddx3x (DEAD box helicase 3, X-linked): implicated via orthology, IEA based on bel (Dme)
- Ddx3y (DEAD box helicase 3, Y-linked): implicated via orthology, IEA based on bel (Dme)
- Dmc1 (DNA meiotic recombinase 1): implicated, TAS (Dmc1<Mei11>) PMID:10700192
- Hnrnpl (heterogeneous nuclear ribonucleoprotein L): marker via orthology, IEA based on HNRNPL (Hsa)
- Mast4 (microtubule associated serine/threonine kinase family member 4): implicated, TAS (Mast4<em1Sjkm>) PMID:33219327
- Nupr1 (nuclear protein transcription regulator 1): implicated, TAS (Nupr1<tm1Jlio>) PMID:18495683

Disease: Sertoli cell-only syndrome
A male infertility disease characterized by male sterility, has material basis in azospermia without abnormal sexual development.
Identifier: DOID:0050457
Synonyms: Del Castillo syndrome; germinal cell aplasia
Parent terms: is a male infertility; is a syndrome
